Transcription factor: Zfp108 (zinc finger protein 108)
Species: Mus musculus
Database: DoRothEA, low-confidence levels D and E
Confidence scale: A (highest, curated) to E (lowest, predicted from motifs or co-expression)

Confidence E, positive mode of regulation (24):
- Spag8 (sperm associated antigen 8)
- Lias (lipoic acid synthetase)
- Akap3 (A kinase anchor protein 3)
- Fam227b (family with sequence similarity 227, member B)
- Ptgr3 (prostaglandin reductase 3)
- Cep162 (centrosomal protein 162)
- Hmgn3 (high mobility group nucleosomal binding domain 3)
- Rnf43 (ring finger protein 43)
- Ero1b (endoplasmic reticulum oxidoreductase 1 beta)
- Nek10 (NIMA (never in mitosis gene a)- related kinase 10)
- Zfp11 (zinc finger protein 11)
- Amt (aminomethyltransferase)
- Acad10 (acyl-Coenzyme A dehydrogenase family, member 10)
- Ndrg3 (N-myc downstream regulated gene 3)
- Zfp78 (zinc finger protein 78)
- Zfp382 (zinc finger protein 382)
- Pxmp4 (peroxisomal membrane protein 4)
- Srgap3 (SLIT-ROBO Rho GTPase activating protein 3)
- Zmynd12 (zinc finger, MYND domain containing 12)
- Trim45 (tripartite motif-containing 45)
- Acad12 (acyl-Coenzyme A dehydrogenase family, member 12)
- Kcnn2 (potassium intermediate/small conductance calcium-activated channel, subfamily N, member 2)
- Zkscan6 (zinc finger with KRAB and SCAN domains 6)
- Pierce2 (piercer of microtubule wall 2)
